Organism: Drosophila melanogaster
Source: Gene Ontology annotations
Aspect: molecular function
Evidence codes: IEA electronic annotation

Genes annotated directly: enables, IEA (5):
Ak1, Ak2, Ak3, CG9541, Cmpk

Further genes annotated to more specific terms (19):
Adk1 Adk2 Adk3 Ak6 awd cbc CG11811 CG13474 CG15543 CG5757 CG8414 dlg1 dnk l(2)k01209 nmdyn-D6 nmdyn-D7 PNKP sdt Uck

GO term: nucleobase-containing compound kinase activity
Catalysis of the transfer of a phosphate group, usually from ATP or GTP, to a nucleobase, nucleoside, nucleotide or polynucleotide substrate.
Identifier: GO:0019205
Parent terms: is a kinase activity
Child terms with annotated genes: nucleoside diphosphate kinase activity (3); deoxynucleoside kinase activity (1); nucleoside kinase activity (7); nucleoside triphosphate adenylate kinase activity (1); deoxynucleoside phosphate kinase activity, ATP as phosphate donor (2); nucleoside monophosphate kinase activity (10); polynucleotide 5'-hydroxyl-kinase activity (3)
